Organism: Mus musculus
Source: miEAA, miRBase Seed family mature

microRNAs (1):
mmu-miR-6917-3p

microRNA set: UCACUUC
